Organism: Homo sapiens
Source: ChEA3 tissue library, endocrine glands
Content: genes co-expressed with the factor in samples of this tissue

Co-expressed genes (300):
LMBRD2, CD46, MSI2, PHKA1, IARS2, KIF5B, REPS2, FAM117B, ACACA, DPP8, SPTBN1, APPL1, STXBP5, ITGA1, FMO5, AGO1, VWA8, KANSL3, GPD1L, LANCL1, AKAP11, PHACTR2, ZNF704, SELENOI, SRGAP2C,
FAM169A, AMIGO1, NCOA1, DHX32, ERMP1, RHOT1, GJA1, LEPROT, SPATA13, GNS, CYP27A1, COG2, BMPR2, ITPR2, VAPB, TRAPPC9, SERINC3, TBC1D5, NEXMIF, RAD50, SKIC3, MAPK4, SREBF2, GIGYF2, FBXL4,
RNF144A, ARHGEF12, DNAH11, HADHA, NDUFS1, PTGFRN, TMEM229B, PIK3CA, TMEM245, ATRN, SLC9D1, LMBR1, C2CD2, TSPYL1, ENOX2, BLTP2, EPS15, LAMB2, PLCL1, MADD, SPTBN2, SCD, RNF180, RARRES2, PTPRD,
USP22, PPP1R9A, AUH, COG6, SCAF11, SLC46A3, PHKB, SMARCA1, SDHA, SIPA1L1, EGLN1, ELAPOR2, PRDM4, NLK, TXNRD1, FLNB, ARB2A, ACBD5, PRKAR1A, ACADSB, TRAPPC11, PRLR, CAB39L, SLC30A9, AGGF1,
TCAF1, SLAIN1, UFL1, SLC26A2, SOS1, CTPS2, CTNNA1, KCTD3, SEL1L, PPM1L, AGPS, IPO8, DDB1, ATP5F1A, ASB13, FBXO21, RIMS3, AP5M1, PURA, ATP7B, SAP30L, SLC35F5, PCMTD1, RBM47, TASOR,
STX17, PCGF5, AGL, ZC3H13, DCTN1, ERC1, MGAT5, AP1G1, ADAM23, PAM, MYO5A, ACAT1, HSD17B12, SMPDL3A, UGP2, EFCAB14, PGRMC1, SMARCA2, RBBP7, SIK2, KBTBD11, CYFIP2, RDX, IFIT5, KCTD20,
MCFD2, LRFN5, FREM1, EDEM3, TRIM44, LRP6, CHDH, TMEM106B, TMX4, TMED8, AHCYL1, RNF217, CEP290, PLPP6, KIF13B, ARFGEF2, PROB1, STARD7, MAK, PDCD6IP, MGAT4A, ARHGAP18, CILK1, CRACD, STT3A,
RAPGEF5, ZNF252P, ROR2, PKD2, NCOA2, ENDOD1, DLD, KTN1, RFC1, CYP7B1, EMX1, ARHGAP32, FBLN1, SS18, CCDC91, INPP1, CFAP97, CCDC25, NNT, PLA2G4A, KANSL1L, SHTN1, SLMAP, PJA2, TRUB1,
VPS54, COX15, ROCK2, SLC2A13, MFSD6, SCRN1, ZNF516, TAB3, RNF14, WWP1, CPEB4, IDE, NF2, WWC3, RPRD1A, ASTN1, PDZD8, CDC42BPA, ERV3-1, SGK1, PEG3, ANKRD46, AC090094.1, ATRNL1, ACSL3,
TINF2, NDRG3, STARD4, ANKS1A, PGM5P4, TAF1B, SGPP2, PCDHAC2, RTN1, HIF1AN, PRRC1, AFG3L2, PARD3B, PCDHAC1, SAR1B, PLCB1, ABCG1, SLC46A1, CCDC6, CTDSP2, PEX5, C1orf21, OTUD4, CASR, CBX6,
SECISBP2L, SLC1A4, IQSEC1, ESRRG, ADIPOR2, SH3PXD2B, ATPSCKMT, ARL6, CNNM3, MAN2A1, DHRS7, TM4SF5, EPN3, BUB1B-PAK6, IBTK, UBR3, ZCCHC14, PTPN11, UBXN4, PPM1H, NPY6RP, TNFSF10, ALAD, GOLGB1, HLCS,
SNX14, CAND1, SH3D19, LRRC4, MEGF8, IMMT, MYO6, GREM2, MATCAP2, DICER1, CLOCK, ANXA7, GPAT4, ARHGAP21, GRK5, MTMR4, EVI5, TRIP11, CCZ1, KIAA0232, FBXO38, WNK3, SERINC1, NDRG4, ZMPSTE24

Transcription factor: BBX (BBX high mobility group box domain containing)
